glyceraldehyde-3-phosphate biosynthetic process
Schizosaccharomyces pombe, Gene Ontology annotations

The chemical reactions and pathways resulting in the formation of glyceraldehyde-3-phosphate, an important intermediate in glycolysis.

Identifier: GO:0046166
Synonyms: glyceraldehyde 3-phosphate biosynthesis; glyceraldehyde 3-phosphate biosynthetic process; glyceraldehyde-3-phosphate anabolism; glyceraldehyde-3-phosphate biosynthesis; glyceraldehyde-3-phosphate formation; glyceraldehyde-3-phosphate synthesis
Parent terms: is a glyceraldehyde-3-phosphate metabolic process; is a aldehyde biosynthetic process; is a organophosphate biosynthetic process; is a carbohydrate derivative biosynthetic process
Aspect: biological process
Evidence codes: IBA biological aspect of ancestor

Genes annotated directly (1):
- tpi1 (triose-phosphate isomerase Tpi1): involved in, IBA
